Organism: Drosophila melanogaster
Source: Alliance of Genome Resources curated wild-type expression

Genes expressed here (1):
- Spn43Aa (Serpin 43Aa): (embryonic stage 12, RNA in situ); (embryonic stage 11, RNA in situ)

Structure: salivary gland common duct primordium
Primordium of the dorsal closure embryo that will give rise to the salivary gland common duct.
Identifier: FBbt:00016005
Synonyms: embryonic salivary gland common duct; P1 SalCD
Parent terms: is a developing embryonic structure; is a primordium; is a ventral ectoderm derivative; part of dorsal closure embryo; part of presumptive embryonic salivary gland
